# KP-N-RT-BM-1

Organism: Homo sapiens
Source: Harmonizome dataset Sanger Dependency Map Cancer Cell Line Proteomics
Set type: cell line
Association: gene-cell line associations by differential expression of genes across cell lines
Measurement: protein expression by mass spectrometry

Higher abundance (99):
PKN2 MAOA DPP7 GPSM1 ACTR1A GDAP1 RTN1 XRCC5 DPYSL4 DCXR ATRX TBCD SNAP91 CHD3 NPR2 XRCC6 EML4 SETMAR POGLUT1 MAD1L1 KIF21A NIPSNAP1 ITIH2 KDM1A CMTR1
TUBB4A HMBOX1 TRIP13 PDK1 UTP4 ATAT1 SARM1 RUVBL2 CTBP2 ADAMTS12 CTSH RUFY3 VARS1 CHD5 MCM5 MPST ANXA3 MYEF2 LANCL1 SLAIN2 BEX4 IRGQ CLASP2 FTO GDI1
NELFB MAD2L1 DCTN1 TUBB2B NT5DC2 KIF5C DCP1B HOXC10 AHSG TRNT1 CNRIP1 PRKCA PIP4K2B CEP44 PFKM ALB LIG3 COX14 OSBPL8 APOE SUGP2 APOC3 PCF11 F5 DCAKD
POLR2B DYNC1H1 VTN LGALSL HDAC2 KCTD12 BAX YEATS4 MYH10 QTRT1 POLR2E CACNA2D1 GTPBP1 CREBZF HMGN3-AS1 KIF2A XPO5 QDPR PAFAH1B3 PREP PODXL2 PNRC1 KLC1 OGT

Lower abundance (98):
- ITPK1 (inositol-tetrakisphosphate 1-kinase)
- AAGAB (alpha and gamma adaptin binding protein)
- PDIA6 (protein disulfide isomerase family A member 6)
- ATL3 (atlastin GTPase 3)
- PLEKHO2 (pleckstrin homology domain containing O2)
- CEBPB (CCAAT enhancer binding protein beta)
- THRAP3 (thyroid hormone receptor associated protein 3)
- UBAP1 (ubiquitin associated protein 1)
- SDHB (succinate dehydrogenase complex iron sulfur subunit B)
- COTL1 (coactosin like F-actin binding protein 1)
- COX6B1 (cytochrome c oxidase subunit 6B1)
- ITSN2 (intersectin 2)
- MARS2 (methionyl-tRNA synthetase 2, mitochondrial)
- YTHDF3 (YTH N6-methyladenosine RNA binding protein F3)
- PTPN2 (protein tyrosine phosphatase non-receptor type 2)
- RAP1GAP (RAP1 GTPase activating protein)
- FBXL18 (F-box and leucine rich repeat protein 18)
- ITGA11 (integrin subunit alpha 11)
- SLC39A14 (solute carrier family 39 member 14)
- ADIRF (adipogenesis regulatory factor)
- COA6 (cytochrome c oxidase assembly factor 6)
- IAH1 (isoamyl acetate hydrolyzing esterase 1 (putative))
- CDK11B (cyclin dependent kinase 11B)
- SQSTM1 (sequestosome 1)
- TBC1D20 (TBC1 domain family member 20)
- COX7C (cytochrome c oxidase subunit 7C)
- TAOK3 (TAO kinase 3)
- TEX2 (testis expressed 2)
- SUCLG2 (succinate-CoA ligase GDP-forming subunit beta)
- MRPS18C (mitochondrial ribosomal protein S18C)
- ANXA11 (annexin A11)
- COX5B (cytochrome c oxidase subunit 5B)
- SZRD1 (SUZ RNA binding domain containing 1)
- TXNDC12 (thioredoxin domain containing 12)
- NDUFA7 (NADH:ubiquinone oxidoreductase subunit A7)
- CASP7 (caspase 7)
- CDKAL1 (CDKAL1 threonylcarbamoyladenosine tRNA methylthiotransferase)
- CHCHD1 (coiled-coil-helix-coiled-coil-helix domain containing 1)
- HSDL2 (hydroxysteroid dehydrogenase like 2)
- RAP1A (RAP1A, member of RAS oncogene family)
- COX7A2 (cytochrome c oxidase subunit 7A2)
- SUPT4H1 (SPT4 homolog, DSIF elongation factor subunit)
- PDLIM1 (PDZ and LIM domain 1)
- SURF6 (surfeit 6)
- DHCR24 (24-dehydrocholesterol reductase)
- TAPBP (TAP binding protein)
- EFHD2 (EF-hand domain family member D2)
- ELL (elongation factor for RNA polymerase II)
- PPP2R1B (protein phosphatase 2 scaffold subunit Abeta)
- SYNGR2 (synaptogyrin 2)
- SLC9A1 (solute carrier family 9 member A1)
- SRRM1 (serine and arginine repetitive matrix 1)
- RHOG (ras homolog family member G)
- SSR1 (signal sequence receptor subunit 1)
- CLU (clusterin)
- PLK1 (polo like kinase 1)
- NDUFS4 (NADH:ubiquinone oxidoreductase subunit S4)
- HDAC1 (histone deacetylase 1)
- TTC28 (tetratricopeptide repeat domain 28)
- PDLIM5 (PDZ and LIM domain 5)
- AATF (apoptosis antagonizing transcription factor)
- APOOL (apolipoprotein O like)
- FGFRL1 (fibroblast growth factor receptor like 1)
- CD151 (CD151 molecule (Raph blood group))
- DDRGK1 (DDRGK domain containing 1)
- ZDHHC5 (zDHHC palmitoyltransferase 5)
- ALG2 (ALG2 alpha-1,3/1,6-mannosyltransferase)
- CMC2 (C-X9-C motif containing 2)
- NDUFS6 (NADH:ubiquinone oxidoreductase subunit S6)
- TSLIG1 (tRNA splicing ligase complex subunit 1)
- COX6C (cytochrome c oxidase subunit 6C)
- SF3B5 (splicing factor 3b subunit 5)
- ISCA2 (iron-sulfur cluster assembly 2)
- ERAL1 (Era like 12S mitochondrial rRNA chaperone 1)
- COX5A (cytochrome c oxidase subunit 5A)
- EIF1 (eukaryotic translation initiation factor 1)
- COXFA4 (cytochrome c oxidase associated subunit FA4)
- OS9 (OS9 endoplasmic reticulum lectin)
- AXL (AXL receptor tyrosine kinase)
- NDUFV2 (NADH:ubiquinone oxidoreductase core subunit V2)
- CDK5RAP3 (CDK5 regulatory subunit associated protein 3)
- SCP2 (sterol carrier protein 2)
- LARP4 (La ribonucleoprotein 4)
- VIL1 (villin 1)
- AGRN (agrin)
- RSBN1L (round spermatid basic protein 1 like)
- PEX14 (peroxisomal biogenesis factor 14)
- ZC3H11B (zinc finger CCCH-type containing 11B)
- TMX1 (thioredoxin related transmembrane protein 1)
- MYCBP (MYC binding protein)
- PLP2 (proteolipid protein 2)
- TRIM32 (tripartite motif containing 32)
- TMOD3 (tropomodulin 3)
- PAK4 (p21 (RAC1) activated kinase 4)
- ADA (adenosine deaminase)
- TRIM56 (tripartite motif containing 56)
- SNIP1 (Smad nuclear interacting protein 1)
- CADM3 (cell adhesion molecule 3)

Link: https://cellmodelpassports.sanger.ac.uk/passports/SIDM00557
